# Breast_Sotiriou06_128genes

Organism: Homo sapiens
Source: GeneSigDB
Tissue: Breast
Study organism: Human
Platform: affy_U133A
Source paper: PMID 16478745, SuppTable1-short1

The breast cancer grade gene list used to calculate the gene expression grade index (ggi). A high ggi corresponds to a high grade and vice versa. official GGI

Genes (110):
- BLM (BLM RecQ like helicase)
- RRM2 (ribonucleotide reductase regulatory subunit M2)
- NCAPH (non-SMC condensin I complex subunit H)
- CMC2 (C-X9-C motif containing 2)
- KIF4A (kinesin family member 4A)
- CCNB2 (cyclin B2)
- GINS1 (GINS complex subunit 1)
- JHY (junctional cadherin complex regulator)
- MKI67 (marker of proliferation Ki-67)
- CDC20 (cell division cycle 20)
- BBS1 (Bardet-Biedl syndrome 1)
- OIP5 (Opa interacting protein 5)
- KIF14 (kinesin family member 14)
- DSCC1 (DNA replication and sister chromatid cohesion 1)
- RNASEH2A (ribonuclease H2 subunit A)
- KIF11 (kinesin family member 11)
- CENPN (centromere protein N)
- IFT46 (intraflagellar transport 46)
- TMPO (thymopoietin)
- FEN1 (flap structure-specific endonuclease 1)
- MPHOSPH8 (M-phase phosphoprotein 8)
- CFAP69 (cilia and flagella associated protein 69)
- WDR19 (WD repeat domain 19)
- TUBA1A (tubulin alpha 1a)
- CENPA (centromere protein A)
- BUB1B (BUB1 mitotic checkpoint serine/threonine kinase B)
- CCNB1 (cyclin B1)
- POLQ (DNA polymerase theta)
- PARPBP (PARP1 binding protein)
- NDC80 (NDC80 kinetochore complex component)
- JMJD6 (jumonji domain containing 6, arginine demethylase and lysine hydroxylase)
- TPX2 (TPX2 microtubule nucleation factor)
- CDCA8 (cell division cycle associated 8)
- TTK (TTK protein kinase)
- PLK1 (polo like kinase 1)
- MCM4 (minichromosome maintenance complex component 4)
- MARS1 (methionyl-tRNA synthetase 1)
- KIF20A (kinesin family member 20A)
- UBE2N (ubiquitin conjugating enzyme E2 N)
- PIGV (phosphatidylinositol glycan anchor biosynthesis class V)
- CCNE2 (cyclin E2)
- ESPL1 (extra spindle pole bodies like 1, separase)
- NCAPG (non-SMC condensin I complex subunit G)
- AURKA (aurora kinase A)
- HJURP (Holliday junction recognition protein)
- NUDT1 (nudix hydrolase 1)
- KIF2C (kinesin family member 2C)
- LMNB1 (lamin B1)
- RACGAP1 (Rac GTPase activating protein 1)
- STARD13 (StAR related lipid transfer domain containing 13)
- TPT1 (tumor protein, translationally-controlled 1)
- SHMT2 (serine hydroxymethyltransferase 2)
- CDKN3 (cyclin dependent kinase inhibitor 3)
- BUB1 (BUB1 mitotic checkpoint serine/threonine kinase)
- SIRT3 (sirtuin 3)
- CEP55 (centrosomal protein 55)
- CDCA3 (cell division cycle associated 3)
- CYBRD1 (cytochrome b reductase 1)
- GMPS (guanosine monophosphate synthase)
- IFT88 (intraflagellar transport 88)
- H2AZ1 (H2A.Z variant histone 1)
- MCM2 (minichromosome maintenance complex component 2)
- CENPF (centromere protein F)
- TUBA1B (tubulin alpha 1b)
- ASPM (assembly factor for spindle microtubules)
- BIRC5 (baculoviral IAP repeat containing 5)
- MELK (maternal embryonic leucine zipper kinase)
- SESN1 (sestrin 1)
- SPAG5 (sperm associated antigen 5)
- TUBA1C (tubulin alpha 1c)
- GTSE1 (G2 and S-phase expressed 1)
- FOXM1 (forkhead box M1)
- CCNA2 (cyclin A2)
- ZWINT (ZW10 interacting kinetochore protein)
- KIFC1 (kinesin family member C1)
- CENPU (centromere protein U)
- PRC1 (protein regulator of cytokinesis 1)
- CDK2 (cyclin dependent kinase 2)
- CX3CR1 (C-X3-C motif chemokine receptor 1)
- AURKB (aurora kinase B)
- LAMB2 (laminin subunit beta 2)
- BOLA2 (bolA family member 2)
- TROAP (trophinin associated protein)
- MCM10 (minichromosome maintenance 10 replication initiation factor)
- AC026271.3
- HMGB3 (high mobility group box 3)
- KIF15 (kinesin family member 15)
- NUSAP1 (nucleolar and spindle associated protein 1)
- CDK1 (cyclin dependent kinase 1)
- DONSON (DNA replication fork stabilization factor DONSON)
- RAB5IF (RAB5 interacting factor)
- CENPI (centromere protein I)
- SLC7A5 (solute carrier family 7 member 5)
- CDC25A (cell division cycle 25A)
- TIMELESS (timeless circadian regulator)
- CCT5 (chaperonin containing TCP1 subunit 5)
- KPNA2 (karyopherin subunit alpha 2)
- CENPE (centromere protein E)
- HMMR (hyaluronan mediated motility receptor)
- DDX39A (DExD-box helicase 39A)
- DLGAP5 (DLG associated protein 5)
- MAD2L1 (mitotic arrest deficient 2 like 1)
- UBE2C (ubiquitin conjugating enzyme E2 C)
- PTTG1 (PTTG1 regulator of sister chromatid separation, securin)
- FRY (FRY microtubule binding protein)
- ORMDL2 (ORMDL sphingolipid biosynthesis regulator 2)
- PIMREG (PICALM interacting mitotic regulator)
- TRIP13 (thyroid hormone receptor interactor 13)
- MYBL2 (MYB proto-oncogene like 2)
- EXO1 (exonuclease 1)
